# GO0031966 mitochondrial membrane

Organism: Homo sapiens
Source: miEAA, miRWalk GO mature

microRNAs (78):
hsa-miR-378a-3p, hsa-miR-324-3p, hsa-let-7b-5p, hsa-miR-196a-5p, hsa-miR-193b-3p, hsa-miR-9-5p, hsa-miR-10a-5p, hsa-miR-320a-3p, hsa-miR-425-5p, hsa-miR-1301-3p, hsa-miR-484, hsa-miR-191-3p, hsa-miR-145-5p, hsa-let-7f-5p, hsa-miR-203a-3p, hsa-miR-335-5p, hsa-miR-630, hsa-miR-629-3p, hsa-miR-101-3p, hsa-miR-100-5p, hsa-miR-423-5p, hsa-miR-19b-3p, hsa-miR-186-5p, hsa-miR-17-3p, hsa-miR-122-5p,
hsa-miR-155-5p, hsa-miR-15a-5p, hsa-miR-375-3p, hsa-miR-148b-3p, hsa-miR-361-5p, hsa-miR-92a-3p, hsa-miR-301b-3p, hsa-miR-421, hsa-miR-128-3p, hsa-miR-615-3p, hsa-miR-106b-5p, hsa-miR-32-5p, hsa-miR-17-5p, hsa-miR-133b, hsa-miR-130b-3p, hsa-miR-1296-5p, hsa-let-7a-5p, hsa-miR-93-5p, hsa-miR-24-2-5p, hsa-miR-151a-5p, hsa-miR-331-3p, hsa-miR-26b-5p, hsa-miR-98-5p, hsa-miR-339-3p, hsa-miR-124-3p,
hsa-miR-93-3p, hsa-miR-671-5p, hsa-miR-346, hsa-miR-214-3p, hsa-miR-99a-5p, hsa-miR-192-5p, hsa-miR-132-3p, hsa-miR-34a-5p, hsa-miR-30a-5p, hsa-miR-125a-5p, hsa-miR-103a-3p, hsa-miR-195-5p, hsa-miR-652-3p, hsa-miR-505-3p, hsa-miR-215-5p, hsa-miR-149-5p, hsa-miR-320b, hsa-let-7e-5p, hsa-miR-16-5p, hsa-miR-125b-5p, hsa-miR-204-5p, hsa-miR-328-3p, hsa-miR-221-3p, hsa-miR-18a-3p, hsa-miR-324-5p,
hsa-miR-744-5p, hsa-miR-24-3p, hsa-miR-7-5p
